# dense core granule maturation

Organism: Canis lupus familiaris
Source: Gene Ontology annotations
Aspect: biological process
Evidence codes: IEA electronic annotation

Steps required to transform a dense core granule generated at the trans-Golgi network into a fully formed and transmissible dense core granule. Dense core granule maturation proceeds through clathrin-mediated membrane remodeling events and is essential for efficient processing of cargo within dense core granules as well as for removing factors that might otherwise interfere with dense core granule trafficking and exocytosis.

Genes annotated directly (1):
- PTPRN (protein tyrosine phosphatase receptor type N): involved in, IEA

Identifier: GO:1990502
Synonyms: dense core vesicle maturation
Parent terms: is a secretory granule maturation
